Gene set: abnormal platelet aggregation
Species: Mus musculus (genes given as human orthologs)
Database: Harmonizome dataset MPO Gene-Phenotype Associations
Description: An abnormality in the rate and degree to which platelets aggregate after the addition of an agonist that stimulates platelet clumping. Platelet aggregation is measured using aggregometer to measure the optical density of platelet-rich plasma, whereby platelet aggregation causes the plasma to become more transparent. (Human Phenotype Ontology, HP_0003540)
Link: http://www.informatics.jax.org/searches/Phat.cgi?id=MP:0009548
Set type: phenotype
Association: gene-phenotype associations from phenotyping studies of knockout mice
Measurement: association by various assays depending on phenotype

Genes (65):
ABCG5 ADORA2A ALOX12 ANXA7 AP3B1 AP3D1 BLOC1S4 BLOC1S5 CAPN1 CD40 CD40LG CLEC1B CLIC1 DTNBP1 ENTPD1 F2 FADS2 FCER1G FERMT3 FGA FGG GAS6 GDF15 GNAQ GNAZ
GPX3 GUCY1A1 HPS3 INPP5D ITGA2 ITGA2B LAT LCP2 MERTK MPIG6B NBEAL2 NOS2 P2RY1 P2RY12 PDLIM1 PIK3CB PIK3CD PIK3CG PLCG2 PLD1 PLEK PRKCQ PTGS2 PTPN9 RAB27A
RAB27B RANBP10 RAP1B RASGRP2 SEPTIN5 SERPIND1 STIM1 SVIL TBXA2R TBXAS1 TEC TREML1 VASP VPS33A VTN
